Disease: Cryptogenic Infantile Spasms
Species: Homo sapiens
Database: DisGeNET, curated associations
UMLS: C0393698
Class: Disease or Syndrome

Associated genes (6):
- POMC (proopiomelanocortin): score 0.31; CTD; 20 papers
- CRH (corticotropin releasing hormone): score 0.30; CTD; 1 papers
- HSD17B4 (hydroxysteroid 17-beta dehydrogenase 4): score 0.30; CTD; 1 papers
- TSC1 (TSC complex subunit 1): score 0.30; CTD; 1 papers
- TSC2 (TSC complex subunit 2): score 0.30; CTD; 1 papers
- UPB1 (beta-ureidopropionase 1): score 0.30; CTD; 1 papers
